Organism: Homo sapiens
Source: Human Phenotype Ontology gene annotations

Genes with this phenotype in their diseases (1):
- ENG (endoglin): telangiectasia, hereditary hemorrhagic, type 1 (OMIM:187300)

Phenotype: Exacerbated by pregnancy
Applied to a sign or symptom that is worsened by being pregnant.
Identifier: HP:0032542
Parent terms: is a Aggravated by
